Structure: upper leg muscle
Species: Mus musculus
Database: Alliance of Genome Resources curated wild-type expression
Identifier: EMAPA:19144
Parent terms: is a leg muscle; part of upper leg
Child terms with annotated genes: gluteal muscle (12); hamstring muscle (6); quadriceps femoris muscle (293); adductor muscle of leg (4); psoas muscle (4); gracilis muscle (3)
Aspect: anatomical structure

Genes expressed here (124):
- Synpo2l (synaptopodin 2-like): (TS23, RNA in situ) PMID:21267068
- Flnc (filamin C, gamma): (TS23, RNA in situ) PMID:21267068
- Exo1 (exonuclease 1): (TS23, RNA in situ) PMID:21267068
- Csrp3 (cysteine and glycine-rich protein 3): (TS23, RNA in situ) PMID:21267068
- Jph2 (junctophilin 2): (TS27, immunohistochemistry) PMID:12135771
- Pdgfa (platelet derived growth factor, alpha): (TS23, RNA in situ) PMID:21267068
- Itga7 (integrin alpha 7): (TS23, RNA in situ) PMID:21267068
- Phlda1 (pleckstrin homology like domain, family A, member 1): (TS23, RNA in situ) PMID:21267068
- Ralgps2 (Ral GEF with PH domain and SH3 binding motif 2): (TS23, RNA in situ) PMID:21267068
- Prune2 (prune homolog 2): (TS23, RNA in situ) PMID:21267068
- Myh10 (myosin, heavy polypeptide 10, non-muscle): (TS28, western) PMID:14594953
- Cd82 (CD82 antigen): (TS23, RNA in situ) PMID:21267068
- Mirg (miRNA containing gene): (TS23, RNA in situ) PMID:21267068
- Kif1b (kinesin family member 1B): (TS23, RNA in situ) PMID:21267068
- Myh14 (myosin, heavy polypeptide 14): (TS28, western) PMID:14594953
- Adam19 (ADAM metallopeptidase domain 19): (TS24, RNA in situ) PMID:9622634
- Casq2 (calsequestrin 2): (TS23, RNA in situ) PMID:31638440
- Klhl40 (kelch-like 40): (TS23, RNA in situ) PMID:21267068
- Chrnb1 (cholinergic receptor nicotinic beta 1 subunit): (TS23, RNA in situ) PMID:21267068
- Rps27l (ribosomal protein S27-like): (TS23, RNA in situ) PMID:21267068
- Npnt (nephronectin): (TS23, RNA in situ) PMID:21267068
- Ahsg (alpha-2-HS-glycoprotein): (TS23, RNA in situ) PMID:21267068
- Myom2 (myomesin 2): (TS23, RNA in situ) PMID:21267068
- Bex2 (brain expressed X-linked 2): (TS23, RNA in situ) PMID:21267068
- Klhl13 (kelch-like 13): (TS23, RNA in situ) PMID:21267068
- Pacs2 (phosphofurin acidic cluster sorting protein 2): (TS23, RNA in situ) PMID:21267068
- Hipk3 (homeodomain interacting protein kinase 3): (TS23, RNA in situ) PMID:21267068
- Celf1 (CUGBP, Elav-like family member 1): (TS28, western) PMID:11158314
- Mef2c (myocyte enhancer factor 2C): (TS23, RNA in situ) PMID:21267068
- Rtl3 (retrotransposon Gag like 3): (TS23, RNA in situ) PMID:21267068
- Ppfia4 (protein tyrosine phosphatase, receptor type, f polypeptide (PTPRF), interacting protein (liprin), alpha 4): (TS23, RNA in situ) PMID:21267068
- Ufsp1 (UFM1-specific peptidase 1): (TS23, RNA in situ) PMID:21267068
- Ttn (titin): (TS23, RNA in situ) PMID:21267068
- Erbb2 (erb-b2 receptor tyrosine kinase 2): (TS23, RNA in situ) PMID:21267068
- Smpx (small muscle protein, X-linked): (TS23, RNA in situ) PMID:21267068
- Fam110d (family with sequence similarity 110, member D): (TS23, RNA in situ) PMID:21267068
- Lgi1 (leucine-rich repeat LGI family, member 1): (TS23, RNA in situ) PMID:21267068
- Bc1 (brain cytoplasmic RNA 1): (TS27, northern) PMID:8904788; (TS26, northern) PMID:8904788; 2 more
- Cfl2 (cofilin 2, muscle): (TS28, northern) PMID:10813634; (TS27, northern) PMID:10813634
- Nnt (nicotinamide nucleotide transhydrogenase): (TS23, RNA in situ) PMID:21267068
- Myog (myogenin): (TS28, northern) PMID:8631255
- Tnnc2 (troponin C2, fast): (TS23, RNA in situ) PMID:21267068
- Tceal3 (transcription elongation factor A (SII)-like 3): (TS23, RNA in situ) PMID:21267068
- Ccz1 (CCZ1 vacuolar protein trafficking and biogenesis associated): (TS23, RNA in situ) PMID:21267068
- Popdc2 (popeye domain containing 2): (TS23, RNA in situ) PMID:21267068; (TS28, knock-in reporter) PMID:18189275
- Ppm1l (protein phosphatase 1 (formerly 2C)-like): (TS23, RNA in situ) PMID:21267068
- Adamtsl2 (ADAMTS-like 2): (TS23, RNA in situ) PMID:21267068
- B3galt2 (UDP-Gal:betaGlcNAc beta 1,3-galactosyltransferase, polypeptide 2): (TS23, RNA in situ) PMID:21267068
- Rbm20 (RNA binding motif protein 20): (TS23, RNA in situ) PMID:21267068
- Tmtc2 (transmembrane and tetratricopeptide repeat containing 2): (TS23, RNA in situ) PMID:21267068
- Id1 (inhibitor of DNA binding 1, HLH protein): (TS26, northern) PMID:1426618; (TS27, northern) PMID:1426618; 1 more
- Cacnb1 (calcium channel, voltage-dependent, beta 1 subunit): (TS23, RNA in situ) PMID:21267068
- Syna (syncytin a): (TS28, RT-PCR) PMID:31360740
- Pnma8b (PNMA family member 8B): (TS23, RNA in situ) PMID:21267068
- Mkx (mohawk homeobox): (TS28, RT-PCR) PMID:20498044
- Tbc1d8 (TBC1 domain family, member 8): (TS23, RNA in situ) PMID:21267068
- Cdh15 (cadherin 15): (TS26, immunohistochemistry) PMID:7605754; (TS27, immunohistochemistry) PMID:7605754; 1 more
- Tspan9 (tetraspanin 9): (TS23, RNA in situ) PMID:21267068
- Obscn (obscurin, cytoskeletal calmodulin and titin-interacting RhoGEF): (TS23, RNA in situ) PMID:21267068
- Arpp21 (cyclic AMP-regulated phosphoprotein, 21): (TS23, RNA in situ) PMID:21267068
- Musk (muscle, skeletal, receptor tyrosine kinase): (TS23, RNA in situ) PMID:21267068
- Myl1 (myosin, light polypeptide 1): (TS23, RNA in situ) PMID:21267068
- Cited1 (Cbp/p300-interacting transactivator with Glu/Asp-rich carboxy-terminal domain 1): (TS23, RNA in situ) PMID:21267068
- Chrna1 (cholinergic receptor nicotinic alpha 1 subunit): (TS25, northern) PMID:8904788; (TS28, northern) PMID:8904788; 2 more
- Myo18a (myosin XVIIIA): (TS23, RNA in situ) PMID:21267068
- Cdh1 (cadherin 1): (TS23, RNA in situ) PMID:21267068
- Zdbf2 (zinc finger, DBF-type containing 2): (TS23, RNA in situ) PMID:21267068
- Nrk (Nik related kinase): (TS23, RNA in situ) PMID:21267068
- Mybpc1 (myosin binding protein C, slow-type): (TS23, RNA in situ) PMID:21267068
- Myh9 (myosin, heavy polypeptide 9, non-muscle): (TS28, western) PMID:14594953
- Jph1 (junctophilin 1): (TS27, immunohistochemistry) PMID:12135771
- Ryr1 (ryanodine receptor 1, skeletal muscle): (TS23, RNA in situ) PMID:21267068
- Macf1 (microtubule-actin crosslinking factor 1): (TS23, RNA in situ) PMID:21267068
- Igdcc4 (immunoglobulin superfamily, DCC subclass, member 4): (TS23, RNA in situ) PMID:21267068
- Card6 (caspase recruitment domain family, member 6): (TS23, RNA in situ) PMID:21267068
- Gfy (golgi-associated olfactory signaling regulator): (TS23, RNA in situ) PMID:21267068
- Mcu (mitochondrial calcium uniporter): (TS23, RNA in situ) PMID:21267068
- Synb (syncytin b): (TS28, RT-PCR) PMID:31360740
- 2310045N14Rik (RIKEN cDNA 2310045N14 gene): (TS23, RNA in situ) PMID:21267068
- Klhl31 (kelch-like 31): (TS23, RNA in situ) PMID:21267068
- Bin1 (bridging integrator 1): (TS23, RNA in situ) PMID:21267068
- Scn3b (sodium channel, voltage-gated, type III, beta): (TS23, RNA in situ) PMID:21267068
- Cfl1 (cofilin 1, non-muscle): (TS27, northern) PMID:10813634; (TS28, northern) PMID:10813634
- Myh7b (myosin, heavy chain 7B, cardiac muscle, beta): (TS23, RNA in situ) PMID:21267068
- Ncam1 (neural cell adhesion molecule 1): (TS23, RNA in situ) PMID:21267068
- Myh4 (myosin, heavy polypeptide 4, skeletal muscle): (TS23, RNA in situ) PMID:21267068
- Prr32 (proline rich 32): (TS23, RNA in situ) PMID:21267068
- Erbb3 (erb-b2 receptor tyrosine kinase 3): (TS23, RNA in situ) PMID:21267068
- Fgfrl1 (fibroblast growth factor receptor-like 1): (TS23, RNA in situ) PMID:21267068
- Uqcrh (ubiquinol-cytochrome c reductase hinge protein): (TS23, RNA in situ) PMID:21267068
- Lmod3 (leiomodin 3 (fetal)): (TS23, RNA in situ) PMID:21267068
- Parm1 (prostate androgen-regulated mucin-like protein 1): (TS23, RNA in situ) PMID:21267068
- Phex (phosphate regulating endopeptidase homolog, X-linked): (TS23, RNA in situ) PMID:21267068
- Traf3ip3 (TRAF3 interacting protein 3): (TS23, RNA in situ) PMID:21267068
- Myf5 (myogenic factor 5): (TS23, RNA in situ) PMID:21267068
- Map4 (microtubule-associated protein 4): (TS28, northern) PMID:8631255
- Hspb3 (heat shock protein family B (small) member 3): (TS23, RNA in situ) PMID:21267068
- Arhgap39 (Rho GTPase activating protein 39): (TS23, RNA in situ) PMID:21267068
- Hspb2 (heat shock protein family B (small) member 2): (TS23, RNA in situ) PMID:21267068
- Trav7d-6 (T cell receptor alpha variable 7D-6): (TS23, RNA in situ) PMID:21267068
- Myh3 (myosin, heavy polypeptide 3, skeletal muscle, embryonic): (TS23, RNA in situ) PMID:21267068
- Hs6st1 (heparan sulfate 6-O-sulfotransferase 1): (TS23, RNA in situ) PMID:21267068
- Itgb1bp2 (integrin beta 1 binding protein 2): (TS23, RNA in situ) PMID:21267068
- Ccl7 (C-C motif chemokine ligand 7): (TS23, RNA in situ) PMID:21267068
- Pitx3 (paired-like homeodomain transcription factor 3): (TS23, RNA in situ) PMID:9620774
- Dcx (doublecortin): (TS23, RNA in situ) PMID:21267068
- Fgfr4 (fibroblast growth factor receptor 4): (TS23, RNA in situ) PMID:21267068
- Pappa (pregnancy-associated plasma protein A): (TS28, RT-PCR) PMID:21586553
- Dync1i1 (dynein cytoplasmic 1 intermediate chain 1): (TS23, RNA in situ) PMID:21267068
- Myl4 (myosin, light polypeptide 4): (TS23, RNA in situ) PMID:21267068
- Mtcl1 (microtubule crosslinking factor 1): (TS23, RNA in situ) PMID:21267068
- Myl3 (myosin, light polypeptide 3): (TS23, RNA in situ) PMID:21267068
- Gjd4 (gap junction protein, delta 4): (TS23, RNA in situ) PMID:21267068
- Mustn1 (musculoskeletal, embryonic nuclear protein 1): (TS23, RNA in situ) PMID:21267068
- Mymx (myomixer, myoblast fusion factor): (TS23, RNA in situ) PMID:21267068
- Ppp1r9a (protein phosphatase 1, regulatory subunit 9A): (TS23, RNA in situ) PMID:21267068
- Fst (follistatin): (TS23, RNA in situ) PMID:21267068
- Gfra1 (glial cell line derived neurotrophic factor family receptor alpha 1): (TS23, RNA in situ) PMID:21267068
- Thbs4 (thrombospondin 4): (TS23, RNA in situ) PMID:21267068
- Nedd4l (neural precursor cell expressed, developmentally down-regulated gene 4-like): (TS23, RNA in situ) PMID:21267068
- Lpar4 (lysophosphatidic acid receptor 4): (TS23, RNA in situ) PMID:21267068
- Art1 (ADP-ribosyltransferase 1): (TS23, RNA in situ) PMID:21267068
- Fgf18 (fibroblast growth factor 18): (TS26, immunohistochemistry) PMID:29323161
- Adarb2 (adenosine deaminase, RNA-specific, B2): (TS23, RNA in situ) PMID:21267068

Further genes annotated to more specific terms (289):
Abca8b, Abcf1, Abi3bp, Ace, Actg1, Actn2, Acvr1, Adam23, Adamts15, Adcy6, Adra2a, Afap1l2, Akap9, Ank3, Ankfy1, Ano1, Antkmt, Ap4e1, Apbb2, Aplnr, Arap1, Arglu1, Arhgef12, Arhgef15, Arih2,
Asb15, Ash1l, Atf2, Atf6b, Atp1a1, Atp2a1, Atp2b1, Atrn, Bacc1, Bcl2l12, Bcs1l, Bmal1, Bmi1, Btbd3, C9orf72, Ca9, Cacna1s, Cacnb2, Camta2, Carmn, Casc3, Caskin2, Cavin3, Cd163, Cd248,
Cdk9, Cdkn1a, Cfap68, Ch25h, Chrng, Cib2, Cilk1, Clock, Cmklr2, Cntf, Col1a1, Col1a2, Col6a1, Col6a2, Col6a3, Col6a5, Col6a6, Cops7a, Coro1a, Cox15, Cul4a, Cul5, Cxcl12, Cyren, Dag1,
Dbn1, Ddit3, Dlg5, Dmd, Dmp1, Dpm3, Dram1, Dram2, Eef1b2, Eif4ebp1, Emd, Emilin3, Erf, Evi2b, F13a1, Fam20a, Fam20c, Fhod3, Fjx1, Fndc3b, Fscn1, Fth1, Fzd2, Fzd4, Fzd5,
Galnt17, Gap43, Gjc1, Gkn1, Gmppb, Gnpda2, Gpr20, Gpx1, H3f3b, Hacl1, Hbs1l, Herpud2, Higd2a, Ifng, Igf1r, Igf2bp1, Igf2bp2, Il33, Il6ra, Ilrun, Inf2, Ippk, Kcna1, Kit, Klf14,
Klf9, Klhl41, Krit1, Lama1, Lama4, Lamtor1, Ldb3, Lef1, Lemd2, Lgi4, Lhx6, Lmna, Lmnb1, Lpp, Lrrc8a, Lrrcc1, Lum, Mbd6, Mbnl1, Mcam, Med28, Mettl21c, Mettl28, Mfsd2a, Micos13,
Mid1ip1, Mir1a-1, Mir206, Mir499, Mpzl1, Mrln, Mrpl47, Msrb1, Mstn, Mybpc2, Myh2, Myh7, Mymk, Myod1, Nampt, Ncoa1, Ncoa5, Ndrg1, Nebl, Nefm, Nfil3, Nos1, Notch3, Nr3c1, Nub1,
Nudt14, Nxn, Patz1, Pax7, Pcdh18, Pcp4l1, Pdk4, Peli1, Pelo, Per1, Phc3, Phpt1, Pitx2, Plcb4, Plin4, Plpp7, Pms1, Popdc1, Popdc3, Postn, Ppp4r2, Prelp, Prkab1, Prkcq, Prpf18,
Prrx1, Psen1, Psme1, Ptpn14, Pum2, Pygm, Pygo2, Pyroxd1, Rabl6, Ranbp2, Rasd1, Rassf8, Retsat, Rgcc, Rhpn1, Rmp64, Rnf10, Rnf121, Rock1, Rock2, Rps6kb1, Rptor, Ryr3, S100a6, Selenof,
Selenok, Selenom, Selenon, Selenop, Selenos, Selenot, Selenow, Sgpl1, Sik1, Slc25a25, Slc25a3, Slc39a7, Slc41a1, Smim8, Smtnl1, Snai2, Socs1, Sostdc1, Ssbp2, Stac3, Strn4, Sumo1, Sun2, Syne3, Synm,
Syp, Tcf19, Tent4a, Thbd, Thbs1, Tm4sf4, Tmed10, Tmed2, Tmem106b, Tmem119, Tmem14c, Tmem184b, Tmub2, Tnxb, Trim54, Txn1, Txn2, Txndc5, Ube2g1, Ube2j1, Ube3c, Ubxn2a, Ucp2, Ucp3, Vcl,
Vps39, Vti1a, Vwa1, Wdpcp, Wfikkn1, Wnt11, Wnt2b, Wnt5b, Wtip, Ypel3, Zbed4, Zfp106, Zhx3, Zzef1
